# positive regulation of glutamate uptake involved in transmission of nerve impulse (GO:0051951)

Organism: Homo sapiens
Source: miEAA, GO Annotations indirect mature

microRNAs (54):
hsa-miR-215-5p, hsa-miR-2114-5p, hsa-miR-3609, hsa-miR-548t-5p, hsa-miR-186-5p, hsa-miR-9-3p, hsa-miR-8073, hsa-miR-3622b-5p, hsa-miR-769-5p, hsa-miR-548n, hsa-miR-5588-5p, hsa-miR-4452, hsa-miR-130b-3p, hsa-miR-29a-3p, hsa-miR-106a-5p, hsa-miR-4521, hsa-miR-106b-5p, hsa-miR-4292, hsa-miR-25-3p, hsa-miR-4796-3p, hsa-miR-526b-3p, hsa-miR-134-5p, hsa-miR-6791-5p, hsa-miR-192-5p, hsa-miR-29b-3p,
hsa-miR-3529-3p, hsa-miR-29c-3p, hsa-miR-4799-3p, hsa-miR-100-5p, hsa-miR-20a-5p, hsa-miR-548at-5p, hsa-miR-548az-5p, hsa-miR-4493, hsa-miR-20b-5p, hsa-miR-223-3p, hsa-miR-548ah-5p, hsa-miR-93-5p, hsa-miR-6126, hsa-miR-4720-5p, hsa-miR-4308, hsa-miR-3910, hsa-miR-4697-3p, hsa-miR-143-3p, hsa-miR-183-3p, hsa-miR-17-5p, hsa-miR-183-5p, hsa-miR-455-3p, hsa-miR-221-5p, hsa-miR-375-3p, hsa-miR-605-3p,
hsa-miR-124-3p, hsa-miR-218-5p, hsa-miR-519d-3p, hsa-miR-1910-5p
